Transcription factor: BATF (basic leucine zipper ATF-like transcription factor)
Species: Homo sapiens
Database: ChEA3 tissue library, endocrine glands
Content: genes co-expressed with the factor in samples of this tissue

Co-expressed genes (300):
GLRA4, CBLC, SEPTIN5, ZMYND15, ATP2C1, CD9, UBA3, KCNQ4, PRRG2, SYCP2L, BSPRY, TDRKH, GUCY1B1, STK26, DNAAF3, RBPMS2, GNAZ, RALB, PTPN23, KIF13B, KHK, PDLIM1, CTD-2514C3.1, RTN1, ATP6AP2,
DNM1L, RP11-1223D19.5, SPTB, PDE4A, ODAM, SH2D2A, FBLN1, SV2A, SLC2A9, PARD6A, NCKIPSD, CLEC5A, BLVRA, EPB41L3, ESRRG, CADM4, SLC7A8, GAD1, EFNA3, RTKN, RUFY1, LYNX1, TNFRSF18, ARHGEF37, VMO1,
MAP7, PDGFB, FOXL2, CHGA, DENND1C, PVALB, MSX2, AC006994.3, LGI2, DDRGK1, ARL6, GCM2, TSPAN2, FBXO2, SYK, MIR1199, IPMK, HCG4P3, KLHDC7B, RAB6D, CISD1, CXCL16, GATA3, TC2N, ALDH3B2,
CLIC6, TDRD7, LRRC61, KLF17P2, FILIP1L, CLEC2L, LGALS12, PAX1, SLC29A3, FAM81B, ABCC4, PRLR, PTN, OSTF1, NDST2, TNFSF10, RAB15, MCC, MAPRE3, CCDC181, STX19, BP-2171C21.4, APOBEC3H, GREM2, ACO2,
HMGXB3, MORN5, CRACD, LOC102723475, DSC2, GLS2, ZNF664, WBP2, CASR, HSPB8, SLC31A2, MAFB, PACS1, RAP1A, DMRT2, DDX23, C9orf43, STAT4, CGN, ANKDD1B, KCNJ13, SLC28A3, DCTN1, PRKCG, SERINC2,
SLC4A2, N4BP3, RCAN1, PRSS22, ATP13A2, ZBED10P, MIOS, RETREG1, ZYX, OTUD1, EMX1, YPEL5, SLC7A7, ITGB6, IFT54, EZR, C11orf21, TOMM20P4, NT5C3AP1, DHX40, GRIK5, EMILIN2, PALM3, PLEKHG6, PGM1,
SLC36A1, B4GALNT3, RLN1, SLC29A2, OSGIN2, TRIM47, NLRP5, MBOAT2, CNNM3, DSG2, MYO5A, WDTC1, RAPGEF5, RAB11FIP5, STEAP3, DIRAS1, COBL, SIX1, COL6A6, GSTM5, ENPP4, ESPN, TNFAIP2, CLSTN3, TMEM61,
RAB6C, FAM25C, IL4R, PCDHAC2, EFNB3, TCN1, RAB19, TNIP1, SOWAHB, RRM2B, TBC1D1, NCF2, ATP1B1, CRYZ, RP11-343C2.11, ANO6, NAA80, LRP10, S100A11, ACTR3, ATP7B, LMTK1, AKR1C7P, CAND2, PNPLA6,
CCDC47, NDRG1, ST13P6, VAMP4, LRRFIP2, EEIG1, ROR1, EPN3, DAXX, SLC24A3, YPEL2, FAM107B, CHRNA4, PCYOX1L, PAPSS1, SMKR1, DNAI1, EFCAB14, AP000322.53, CH507-396I9.3, ZNF572, CTC-559E9.9, TM4SF5, PFKM, PTGES,
ARHGEF3, MLLT10P1, SOCS2, TPSP2, RNF217, PLCB1, ARG2, MYL12A, PTHLH, CH17-140K24.5, TRPV2, ACTN4, RIMS3, CCDC9, RASGEF1A, B4GALT6, RPS15AP36, RHOV, PLAT, RBM11, NEURL3, SPIN2B, DRC10, CACNG6, LMTK3,
AC129492.1, TINF2, PIEZO1, CCDC86, CNTNAP3P5, ETS2, KCND2, RTN2, CASC3, C1GALT1C1L, GADD45A, ZC3H13, KANSL1L, SLC9A2, UBE2F, RP11-1223D19.6, GBP2, C11orf52, SELENOV, KRABD3, PLA2G4A, RP11-432I13.6, POU2F3, FLRT3, EPOP,
KIF1C, SYT12, KCNJ16, TAF7L, DMTN, EPHA1, MAT2B, TTC22, GLTPD2, SMYD3, RAB17, DOP1B, GPR162, B4GALNT4, ACTR1B, CORO1C, TPM3P6, VRK2, CAB39L, TRAFD1, PPM1H, ARF3, LGALSL, DBNDD2, MYBPC2
